Cell type: FGFR1LowNME5- epithelial cell, Esophagus
Species: Homo sapiens
Database: CellMarker 2.0
Cell Ontology: CL:0000066
Papers: Tracing the temporal-spatial transcriptome landscapes of the human fetal digestive tract using single-cell RNA-sequencing. Nature cell biology 2018 (PMID 29802404)
Tissue: Esophagus
Condition: normal

Marker genes (53):
- ACSF3 (acyl-CoA synthetase family member 3): single-cell sequencing (PMID 29802404)
- ARRDC2 (arrestin domain containing 2): single-cell sequencing (PMID 29802404)
- C19orf48P (chromosome 19 open reading frame 48, pseudogene): single-cell sequencing (PMID 29802404)
- CCDC15 (coiled-coil domain containing 15): single-cell sequencing (PMID 29802404)
- CD52 (CD52 molecule): single-cell sequencing (PMID 29802404)
- CD69 (CD69 molecule): single-cell sequencing (PMID 29802404)
- CDIP1 (cell death inducing p53 target 1): single-cell sequencing (PMID 29802404)
- CLCA2 (chloride channel accessory 2): single-cell sequencing (PMID 29802404)
- CLOCK (clock circadian regulator): single-cell sequencing (PMID 29802404)
- CRTC1 (CREB regulated transcription coactivator 1): single-cell sequencing (PMID 29802404)
- CYTIP (cytohesin 1 interacting protein): single-cell sequencing (PMID 29802404)
- DCAKD (dephospho-CoA kinase domain containing): single-cell sequencing (PMID 29802404)
- DIAPH3 (diaphanous related formin 3): single-cell sequencing (PMID 29802404)
- DIPK1B (divergent protein kinase domain 1B): reported as FAM69B; single-cell sequencing (PMID 29802404)
- DNAJC4 (DnaJ heat shock protein family (Hsp40) member C4): single-cell sequencing (PMID 29802404)
- FABP3 (fatty acid binding protein 3): single-cell sequencing (PMID 29802404)
- GAS2L1 (growth arrest specific 2 like 1): single-cell sequencing (PMID 29802404)
- GAS7 (growth arrest specific 7): single-cell sequencing (PMID 29802404)
- GPC1 (glypican 1): single-cell sequencing (PMID 29802404)
- HYCC1 (hyccin PI4KA lipid kinase complex subunit 1): single-cell sequencing (PMID 29802404)
- IL10RA (interleukin 10 receptor subunit alpha): single-cell sequencing (PMID 29802404)
- IRGQ (immunity related GTPase Q): single-cell sequencing (PMID 29802404)
- ISYNA1 (inositol-3-phosphate synthase 1): single-cell sequencing (PMID 29802404)
- L3MBTL3 (L3MBTL histone methyl-lysine binding protein 3): single-cell sequencing (PMID 29802404)
- LAPTM5 (lysosomal protein transmembrane 5): single-cell sequencing (PMID 29802404)
- LOC171391: single-cell sequencing (PMID 29802404)
- LPXN (leupaxin): single-cell sequencing (PMID 29802404)
- LTV1 (LTV1 ribosome biogenesis factor): single-cell sequencing (PMID 29802404)
- MBNL3 (muscleblind like splicing regulator 3): single-cell sequencing (PMID 29802404)
- MCUR1 (mitochondrial calcium uniporter regulator 1): single-cell sequencing (PMID 29802404)
- NDRG4 (NDRG family member 4): single-cell sequencing (PMID 29802404)
- NUP160 (nucleoporin 160): single-cell sequencing (PMID 29802404)
- NUP35 (nucleoporin 35): single-cell sequencing (PMID 29802404)
- PEX11A (peroxisomal biogenesis factor 11 alpha): single-cell sequencing (PMID 29802404)
- PHTF2 (putative homeodomain transcription factor 2): single-cell sequencing (PMID 29802404)
- PIP4K2A (phosphatidylinositol-5-phosphate 4-kinase type 2 alpha): single-cell sequencing (PMID 29802404)
- PPP1R9B (protein phosphatase 1 regulatory subunit 9B): single-cell sequencing (PMID 29802404)
- PWWP2A (PWWP domain containing 2A): single-cell sequencing (PMID 29802404)
- RALY-AS1 (RALY antisense RNA 1): single-cell sequencing (PMID 29802404)
- RBSN (rabenosyn, RAB effector): single-cell sequencing (PMID 29802404)
- RNF166 (ring finger protein 166): single-cell sequencing (PMID 29802404)
- RPL39L (ribosomal protein L39 like): single-cell sequencing (PMID 29802404)
- SH3KBP1 (SH3 domain containing kinase binding protein 1): single-cell sequencing (PMID 29802404)
- SHLD2 (shieldin complex subunit 2): reported as FAM35A; single-cell sequencing (PMID 29802404)
- SLC2A3 (solute carrier family 2 member 3): single-cell sequencing (PMID 29802404)
- SLC33A2 (solute carrier family 33 member 2): single-cell sequencing (PMID 29802404)
- SPATC1L (spermatogenesis and centriole associated 1 like): single-cell sequencing (PMID 29802404)
- TCF7 (transcription factor 7): single-cell sequencing (PMID 29802404)
- TET1 (tet methylcytosine dioxygenase 1): single-cell sequencing (PMID 29802404)
- TMEM183A (transmembrane protein 183A): single-cell sequencing (PMID 29802404)
- TRAF1 (TNF receptor associated factor 1): single-cell sequencing (PMID 29802404)
- ZNF142 (zinc finger protein 142): single-cell sequencing (PMID 29802404)
- ZNF462 (zinc finger protein 462): single-cell sequencing (PMID 29802404)
